Organism: Homo sapiens
Source: Enrichr library Cancer Cell Line Encyclopedia
Set type: genes highly expressed in a cancer cell line relative to other lines
Resource: https://portals.broadinstitute.org/ccle/home

Genes (235):
UVRAG, FBXW7, RAB6A, BOLL, AARSD1, RASL11B, ADD2, MT1G, OLIG2, LOC100129662, SLCO1A2, RTL9, TRIM58, ORMDL1, EPHA7, LOC728485, ATXN7L3B, POU2F3, PTCHD1, RAD21, KCNH3, PF4V1, PVT1, KCNB2, RASSF6,
KCNH1, RPRM, LSAMP-AS1, HOXC5, GID8, MAPKAPK5, LOC100507043, CHN2, MIR9-1HG, ATL2, POU6F2, ZCCHC12, COL28A1, BCL2, PROX1, LOC100129361, EMSY, MAPK8, CCDC146, PCDHB4, BRINP3, ASTN2, SLC41A1, GPHB5, PCDHA9,
TRPM5, ZNF695, KCNT1, SPMIP5, ASCL2, TMEM132D, PATE2, GALNT13, LOC100506497, FAT3, MALT1, ZNF677, SLC30A3, TMEM74, NOC2L, MTSS1, RHOU, TAF2, TNFRSF25, LOC100505525, AVIL, TAS2R8, DGKI, OVOL3, UBE2QL1,
ZNF257, RAC3, KLHL11, KCNJ3, PTP4A3, EMILIN3, TPTE2P6, LOC255167, CBLN2, CHODL, CES3, PCDHB18P, FAM90A1, PAX1, TEAD2, AMT, ZIC3, NPY, PHF14, DCLRE1A, POU2AF2, CHST9, PLCB2, LOC100506226, DCAF12L2,
EPHB3, SIX2, DNMT3A, GNG13, RGS13, VWDE, NOL9, PCDHB8, ZNF233, SLIT2-IT1, KIF26B, COL27A1, KCNH7, KCNJ11, CCDC150, IGSF21, GPR63, FECH, ZNF234, KLK12, ADRB1, NRXN3, NEU3, ACRV1, EYA1,
ZC2HC1C, ASCC3, NADK, TBX3, KLK13, SNHG9, DUSP19, OLIG1, ZNF74, ADGRL3, ZNF146, C1orf159, TESMIN, CHRNA9, COA4, B3GALT2, IRAG2, LOC100506798, TAS2R10, TCAM1P, ANKRD26P3, PLPPR1, DTNB, MTMR7, ACAP3,
IGHV3-72, FOXI1, LOC100288413, APOBEC1, B3GALT1, STYK1, FGF12, PCDHB11, PRKRA, CHRM3, GNAT3, GLT1D1, KCNIP4, ARX, TAS2R38, MICAL2, RGMA, DMRT3, SLITRK3, MGC2889, RBFA, PHF20L1, PLCL1, KHK, CHRDL1,
SPATA17, USP46, CDH4, LRRN2, ARHGAP20, FGGY, NSFL1C, ZFP42, LOC100131354, ATF7IP, TMEM108, PLA2G7, NUDCD1, MTNR1A, LOC100379224, RALYL, SEC14L1, DLL1, RBM38, DCUN1D5, PARD3B, RIC8B, MTMR2, ZNF229, LOC100631378,
PACRGL, EIF2B4, MAF, EPHA6, FAM43B, DMRT2, DNAH14, ABCC8, ZNF568, MSTN, ASNSD1, SLC5A12, PDCL2, KCNK7, KCNQ4, PVR, HES2, RFX4, ESPN, UCKL1, LOC158696, PRDM13, NKAIN2, BMX, ALX3,
ZNF225, TERB1, HEPACAM2, PCDH20, PP12719, CYYR1, CPB1, CCDC17, GPR88, NRK

Gene list: NCIH211 LUNG
